GO term: superoxide metabolic process
Species: Sus scrofa
Database: Gene Ontology annotations
Description: The chemical reactions and pathways involving superoxide, the superoxide anion O2- (superoxide free radical), or any compound containing this species.
Identifier: GO:0006801
Synonyms: oxygen free radical metabolic process; oxygen free radical metabolism; superoxide free radical metabolic process; superoxide free radical metabolism; superoxide metabolism
Parent terms: is a reactive oxygen species metabolic process
Child terms with annotated genes: removal of superoxide radicals (9); superoxide anion generation (14)
Aspect: biological process
Evidence codes: IBA biological aspect of ancestor; IEA electronic annotation; ISS sequence or structural similarity

Genes annotated directly (3):
- CYB5R4 (cytochrome b5 reductase 4): involved in, IBA
- CYBB (cytochrome b-245 beta chain): involved in, IEA; ISS
- SOD1 (superoxide dismutase 1): involved in, IEA; ISS

Genes annotated directly: involved in, IEA (9):
SLC1A1, CYBA, NRROS, CCS, SOD2, SOD3, SH3PXD2A, NOXA1, NOX4

Further genes annotated to more specific terms (14):
APOA4, CYGB, DUOX1, DUOX2, MB, MT3, NCF1, NCF2, NOX1, NOX3, NOX5, NOXO1, PRDX2, TAFA4
